Organism: Rattus norvegicus
Source: Rat Genome Database disease ontology annotations
Evidence codes: ISO sequence orthology

Genes annotated directly (1):
- Myorg (myogenesis regulating glycosidase): ISO from OMIM; ISO from ClinVar PMID:25741868

Disease: Idiopathic Basal Ganglia Calcification 7
Identifier: DOID:9007487
Synonyms: BASAL GANGLIA CALCIFICATION, IDIOPATHIC, 7, AUTOSOMAL RECESSIVE; IBGC7; MYORG-RELATED CONDITION
Parent terms: is a basal ganglia calcification; is a neurodegenerative disease
